Epithelial cell, Lung, Non-small Cell Lung Cancer
Homo sapiens, CellMarker 2.0

Cell Ontology: CL:0000066
Papers: EMT is associated with an epigenetic signature of ECM remodeling genes. Cell death & disease 2019 (PMID 30814494) | Synaptotagmin 7 in twist-related protein 1-mediated epithelial - Mesenchymal transition of non-small cell lung cancer. EBioMedicine 2019 (PMID 31395502) | A clonal expression biomarker associates with lung cancer mortality. Nature medicine 2019 (PMID 31591602) | A lab-on-a-disc platform enables serial monitoring of individual CTCs associated with tumor progression during EGFR-targeted therapy for patients with NSCLC. Theranostics 2020 (PMID 32373206) | Spatial Density and Distribution of Tumor-Associated Macrophages Predict Survival in Non-Small Cell Lung Carcinoma. Cancer research 2020 (PMID 32699134) | Single-Cell RNA Sequencing Reveals the Heterogeneity of Tumor-Associated Macrophage in Non-Small Cell Lung Cancer and Differences Between Sexes. Frontiers in immunology 2021 (PMID 34804043) | Volumetric compression develops noise-driven single-cell heterogeneity. Proceedings of the National Academy of Sciences of the United States of America 2021 (PMID 34916290)
Tissue: Lung
Condition: Non-small Cell Lung Cancer

Marker genes (13):
- CDH1 (cadherin 1): experiment (PMID 30814494, 34916290)
- TMEM190 (transmembrane protein 190): experiment (PMID 34804043)
- Cytokeratin: experiment (PMID 32699134)
- EPCAM (epithelial cell adhesion molecule): experiment (PMID 32699134)
- KRT7 (keratin 7): experiment (PMID 32373206)
- OCLN (occludin): experiment (PMID 30814494)
- α-catenin: experiment (PMID 31395502)
- γ-catenin: experiment (PMID 31395502)
- E-cadherin: experiment (PMID 31395502)
- KRT19 (keratin 19): experiment (PMID 32373206)
- SDC1 (syndecan 1): experiment (PMID 30814494)
- CAPS (calcyphosine): experiment (PMID 34804043)
- KRT18 (keratin 18): experiment (PMID 32373206)
